Structure: spinal ganglion or nerve
Species: Mus musculus
Database: Alliance of Genome Resources curated wild-type expression
Identifier: EMAPA:35796
Parent terms: part of peripheral nervous system
Child terms with annotated genes: spinal ganglion (3783); spinal nerve (123)
Aspect: anatomical structure
Further genes annotated only to more specific terms: 3802

Genes expressed here (3):
- Ephb2 (Eph receptor B2): (TS16, immunohistochemistry) PMID:8134103
- Nefm (neurofilament, medium polypeptide): (TS19, immunohistochemistry) PMID:9125371; (TS17, immunohistochemistry) PMID:9125371; 1 more
- Ptn (pleiotrophin): (TS15, immunohistochemistry) PMID:7867507
